Organism: Homo sapiens
Source: DSigDB
Evidence: approved drug, ChEMBL activity

Targets (11):
- AR (androgen receptor): Potency 44668.4 nM
- CYP1A2 (cytochrome P450 family 1 subfamily A member 2): AC50 5011.87 nM
- ESR1 (estrogen receptor 1): Potency 35481.3 nM
- GAA (alpha glucosidase): Potency 39810.7 nM
- HIF1A (hypoxia inducible factor 1 subunit alpha): Potency 10000.0 nM
- HSD17B10 (hydroxysteroid 17-beta dehydrogenase 10): Potency 3162.3 nM; Potency 5011.9 nM; Potency 1258.9 nM; Potency 7943.3 nM
- IDH1 (isocitrate dehydrogenase (NADP(+)) 1): Potency 2310.9 nM
- JAK2 (Janus kinase 2): IC50 4613.0 nM
- NFE2L2 (NFE2 like bZIP transcription factor 2): Potency 54482.7 nM; Potency 33491.5 nM
- THRB (thyroid hormone receptor beta): Potency 22387.2 nM
- TP53 (tumor protein p53): Potency 19952.6 nM; Potency 12589.3 nM

Compound: triamterene
